Organism: Mus musculus
Source: Gene Ontology annotations
Aspect: biological process
Evidence codes: IMP mutant phenotype

Genes annotated directly (1):
- Nkx2-5 (NK2 homeobox 5): acts upstream of or within, IMP (occurs in purkinje fiber; results in acquisition of features of cardiac muscle cell) PMID:17250822

GO term: Purkinje myocyte differentiation
The process in which a relatively unspecialized cell acquires the specialized structural and/or functional features of a Purkinje myocyte (also known as cardiac Purkinje fiber cell). These cells are specialized cardiomyocytes that receive signals from the bundle of His and innervate the ventricular cardiac muscle.
Identifier: GO:0003168
Synonyms: cardiac Purkinje fiber cell differentiation
Parent terms: is a His-Purkinje system cell differentiation; part of Purkinje myocyte development
